# PMC8494226-supp Gr.271205.120 Supplementary Table S2.xlsx-DEGs Of Pa03c data-Up APEX1 Kd Vs Control 1

Organism: Homo sapiens
Source: Enrichr library Rummagene signatures
Set type: gene sets mined from supplementary tables of open-access papers
Resource: https://rummagene.com/

Labelled up (179):
ACTR3B, ADAM10, ADNP, AFMID, AGPAT5, ALG8, ANAPC11, ANKRD10, ANKRD40, ANP32E, APOOL, ARHGDIB, ARL6IP1, ATG12, ATP5F1C, ATP5PF, B4GALT1, BFAR, BFSP1, BLOC1S3, BRD8, BRWD1, CACUL1, CAPZA1, CASP2,
CBX3, CCZ1, CCZ1B, CD59, CD63, CD99, CEP95, CHP1, CISD1, CITED4, CKAP5, CKS1B, CLPTM1L, CNEP1R1, CNOT9, COX6C, CPNE1, CSNK2A2, CTBP1, CTSL, CTSV, CTTN, DCTN5, DCUN1D4, DDAH1,
DEPDC1, DHX15, DICER1, DKC1, EIF1AD, EIF2S1, EPC2, ETNK1, FASTKD1, FOXK2, GIPC2, GOT2, GPN1, GPR143, H2AZ1, HADH, HDHD2, HEATR1, HIF1A, HMGB1, HSPD1, HSPE1, IFNGR2, IKBKB, IMMP1L,
KIN, KPNA2, LAPTM4A, LCLAT1, LETM1, LSM12, LSM3, LSM5, MAPRE1, MED6, MKI67, MORF4L1, MRPL18, MRPL33, MRPL51, MTPAP, MYNN, NDUFB2, NDUFS5, NISCH, NOC3L, NOL8, NOP10, NOP58, NPM1,
NSD2, NSD3, NT5DC3, NUDT19, NUP50, NUTF2, PCLAF, PDRG1, PET117, PGAM5, PLK1, POMP, PPP3CA, PRDX4, PRPF38A, PRSS23, PSMB4, PTEN, RAN, RANBP1, RBBP4, RBBP5, REEP3, RPL36A, RPL36AL,
RPL39, RPL7L1, RPS15A, RSL1D1, RWDD2B, SAR1A, SBNO1, SDAD1, SDHD, SET, SETD3, SETSIP, SFXN1, SGPL1, SKA2, SLC16A1, SLC48A1, SNRPE, SNX9, SPCS3, SRBD1, SRGAP1, SRSF6, TAF12, TFPI,
TFRC, THOC2, TIMP2, TMA7, TMA7B, TMEM60, TMPO, TMTC3, TNKS2, TNPO1, TOMM5, TRIR, TSC1, TUBGCP4, TXLNA, UBB, UBE4A, UBR2, UQCR10, USP39, USPL1, VPS36, WRNIP1, WSB2, YBX1,
YWHAG, YWHAZ, ZBTB18, ZBTB33

Study: PMC8494226
